ZBTB7A (zinc finger and BTB domain containing 7A)
Homo sapiens, ChEA3 tissue library, adipose

Content: genes co-expressed with the factor in samples of this tissue

Co-expressed genes (300):
ZC3H18, PRR12, NFIX, TNRC18, ZNF865, SETD1A, RAI1, BCL9L, BAHCC1, ZDHHC8, CRTC1, BICRA, PKD1, CHERP, MTA1, ZNF503, WIZ, MED25, PIP5K1C, EHD2, ERF, GAK, INF2, ZNF703, UPF1,
FBRS, SAMD4B, NCOR2, SCAMP4, SF3A2, ARHGEF17, LTBP3, ZC3H3, NPRL3, PKD1P6, HSPG2, BRD4, DMWD, MLLT1, DTX2, CDC42BPB, PHRF1, HCFC1, ANKRD11, INTS1, SKI, ARHGDIA, GNA11, HIC1, ATN1,
CDC42EP1, CACTIN, PLXND1, NFIC, RAB11B, BTBD2, MED15, KHSRP, PRRC2A, NELFA, CEP170B, LRCH4, TMEM259, SCAF1, ABCA2, ZNF213, C1orf159, ATXN2L, REXO1, TRIM8, RFX1, FLYWCH1, RELA, GATAD2A, PACS2,
SETD1B, FBRSL1, LRP5, CLCN7, UNKL, MRTFA, LZTS2, HNRNPUL1, CIC, BRD1, SSBP4, OSBPL5, FOXP4, CTBP1, LRFN4, PTPN23, RP11-958N24.1, TMEM184B, SCRIB, KANK2, NOTCH1, MAP1S, TICAM1, RHBDF1, ZMIZ2,
NACC2, PLEKHM1, RARA, SYVN1, ACTN4, TSC2, PTBP1, COL18A1, TNK2, ZNF598, CROCC, PITPNM2, NCKAP5L, MIB2, MED22, PIEZO1, INPP5E, PPDPF, ULK1, CMIP, DOT1L, SLC12A9, RABL6, TRIM47, DNM2,
CABIN1, MGRN1, PIGQ, NOTCH3, MAP3K10, PKD1P1, PIDD1, IDUA, PML, BCORL1, SYDE1, PLXNA3, LTBP4, EHMT1, CAPN15, SNAPC4, DLGAP4, MAP2K7, PACS1, TOLLIP, AGAP3, KDM4B, TAPBP, EPN1, TCF3,
SGSH, TAF4, GAS2L1, ZNF358, CAMTA2, CCDC97, RANBP3, ZNF444, NDOR1, STRN4, POM121, ABHD17A, TAOK2, ADGRA2, RNF208, EPN2, PCNX3, ZMIZ1, MEF2D, RAB11FIP3, MAPK8IP3, DVL3, CD248, LRP10, ZNF628,
CNOT12, AP2A2, AXIN1, RTEL1-TNFRSF6B, HGS, ZC3H7B, ARSA, NUP62, KLF2, NPIPA1, PNPLA2, PPP2R3B, LRRC8A, KMT2B, LIPE, PPP6R1, AC138969.4, HDAC7, ARHGEF1, SEC16A, ST3GAL2, SIX5, PALM, EPS15L1, LAMB2,
NPDC1, BAG6, MAFK, SOD3, KIFC3, MZF1, UBALD1, MAP3K11, UNC93B1, LMF2, NUMBL, TELO2, EXD3, H1-10, PAK4, RP11-1212A22.1, TSC22D4, SIN3B, CTDP1, ZNF362, BRF1, BBS5, SLC75A1, MINK1, ZNF579,
JUND, MAML1, CSNK1G2, LAMA5, FHIP2B, YJU2B, DNM1, ANKS3, POLR2A, POM121C, SLC38A10, A4GALT, MBD6, CYB5R3, EME2, CYTH3, RNH1, CITED2, KIF26A, CPTP, RFNG, FAM193A, RNPEPL1, AGPAT3, HDAC10,
RHOT2, MEGF8, CNOT3, PPP1R37, RGMA, TCF7L1, PELP1, DVL1, RAVER1, MTCL2, APBA3, AP3D1, INPPL1, MED16, FAAP20, FAM222B, DGKZ, MEN1, TCF25, AC005077.14, BCAM, MXRA8, TLNRD1, LRP3, SHANK3,
SLC12A4, HSD17B1, LENG8, PRRC2B, DAB2IP, ATP13A2, UCKL1, HDAC5, MNT, ADD1, MAP4, AP5B1, PROSER3, EHMT2, PLCB3, DENND1A, ZNF768, CYGB, ASPSCR1, MAN2B2, RALY, SYNGAP1, SLC67A1, FZR1, CSNK1D
